Organism: Drosophila melanogaster
Source: Gene Ontology annotations
Aspect: cellular component
Evidence codes: IDA direct assay

Genes annotated directly (1):
- Dpp10 (Dipeptidyl peptidase 10): part of, IDA PMID:27198182

GO term: Kv4.3-DPP10 channel complex
A voltage-gated potassium channel complex that contains the peptidase-related protein DPP10 associated with the channel via interaction with the Kv alpha subunit 4.3.
Identifier: GO:0071202
Synonyms: Kv4.3-DPPY channel complex
Parent terms: is a voltage-gated potassium channel complex
